# positive regulation of cellular response to amino acid starvation

Organism: Aspergillus nidulans FGSC A4
Source: Gene Ontology annotations
Aspect: biological process
Evidence codes: IBA biological aspect of ancestor; IEA electronic annotation

Any process that activates or increases the frequency, rate or extent of cellular response to amino acid starvation.

Genes annotated directly (1):
- ANIA_00167 (translation initiation factor eIF2B subunit alpha): involved in, IEA

Genes annotated directly: involved in, IBA (5):
- ANIA_00825 (uncharacterized protein)
- ANIA_01812 (protein jlbA)
- atfB (bZIP transcription factor atfB)
- cpcA (amino acid starvation-responsive transcription factor GCN4)
- napA

Identifier: GO:1903833
Synonyms: up regulation of cellular response to amino acid starvation; up-regulation of cellular response to amino acid starvation; upregulation of cellular response to amino acid starvation
Parent terms: is a positive regulation of response to nutrient levels; is a positive regulation of cellular process; is a regulation of cellular response to amino acid starvation
Regulates: positively regulates cellular response to amino acid starvation
